Organism: Drosophila melanogaster
Source: Gene Ontology annotations
Aspect: cellular component
Evidence codes: IDA direct assay

Genes annotated directly (1):
- Vap33 (VAMP-associated protein 33kDa): is active in, IDA PMID:12160747

GO term: cholinergic synapse
A synapse that uses acetylcholine as a neurotransmitter.
Identifier: GO:0098981
Parent terms: is a synapse
